# haptoglobin-hemoglobin complex

Organism: Homo sapiens
Source: Enrichr library Jensen COMPARTMENTS
Set type: proteins located in a subcellular compartment
Resource: http://compartments.jensenlab.org/

Genes (29):
- LMLN (leishmanolysin like peptidase)
- TBPL1 (TATA-box binding protein like 1)
- TNFSF12 (TNF superfamily member 12)
- CX3CL1 (C-X3-C motif chemokine ligand 1)
- CD163L1 (CD163 molecule like 1)
- ALB (albumin)
- ADAM17 (ADAM metallopeptidase domain 17)
- IL10 (interleukin 10)
- NCMAP (non-compact myelin associated protein)
- IL6 (interleukin 6)
- CCL4L1 (C-C motif chemokine ligand 4 like 1)
- HP (haptoglobin)
- TNF (tumor necrosis factor)
- TLR5 (toll like receptor 5)
- HPX (hemopexin)
- CFB (complement factor B)
- APOL1 (apolipoprotein L1)
- LRP1 (LDL receptor related protein 1)
- MRS2 (magnesium transporter MRS2)
- CCL20 (C-C motif chemokine ligand 20)
- CD163 (CD163 molecule)
- POLL (DNA polymerase lambda)
- TF (transferrin)
- HMOX1 (heme oxygenase 1)
- CSF1 (colony stimulating factor 1)
- HPR (haptoglobin-related protein)
- CP (ceruloplasmin)
- TRPC3 (transient receptor potential cation channel subfamily C member 3)
- TNFRSF12A (TNF receptor superfamily member 12A)
